Transcription factor: LHX6 (LIM homeobox 6)
Species: Homo sapiens
Database: ChEA3 tissue library, heart
Content: genes co-expressed with the factor in samples of this tissue

Co-expressed genes (300):
DIPK2B, HSPA12B, PMP22, NRN1, SEMA3G, NOD2, ARHGEF15, ESAM, AQP1, ARHGAP27, HEYL, MEOX1, MMRN2, TMEM273, CD34, CDK18, C1orf115, RNASE1, LAPTM5, SLC43A3, CRYAB, A2M, LYNX1, ROBO4, C1orf162,
SPARCL1, SRL, TNS2, MT-CYB, LCP2, HVCN1, SLAMF8, SH2D3C, GSN, CKM, CYYR1, MT-ND2, DBNDD2, CD74, GIMAP6, GNA15, BTNL9, UBE2D4, PLA2G5, CD53, GALNT18, PNPLA2, SLC25A4, ITGA7, LIMS2,
DUSP3, ADPRH, LRRC25, RAB6B, GPX3, HADHB, PCDH12, CD4, KANK2, SLC52A3, COQ8A, HSPB8, CIDEB, CLEC10A, EIF4E3, CASKIN2, NHERF2, GPRC5B, CD300LG, FABP3, CKMT2, MYOZ2, FCMR, CLIC5, GNGT2,
TINAGL1, IRF5, PLXDC1, GTF3A, ILRUN, COBL, CBX7, TDRD10, ALS2CL, CBFA2T3, RILP, CTSH, SLC12A7, PRSS36, AC255361.1, VSIG2, RILPL1, RAMP3, KIF1C, FCER1G, PGM5, GIMAP7, SMTN, FLT4, TMIGD3,
DUSP22, PDGFB, TRIM54, CD300LF, CASQ2, CYTH1, HADHA, ACSS1, SYNPO, MGLL, KL, CHPT1, PILRA, RGCC, CMPK2, MYH14, HLA-DMA, FBXW4, MARCHF2, DLL1, NRROS, PIK3R5, TRIM69, ATPAF1, HPCAL1,
SGCG, HLA-DRA, TNS1, NDRG4, USHBP1, PTP4A3, TNXB, SIGLEC1, TMC8, TCAP, CLEC14A, ANKRD9, MPZL2, ADRB1, GPR4, FES, ZBTB47, PITPNM2, GIMAP5, SGCA, S1PR1, EFHD1, HLA-DPA1, EEF1A2, DOK2,
PALMD, C1QA, MFNG, HSPB6, BCL2L2, DYNLL2, PDHA1, SCARF1, BCL7B, GNG7, TTYH2, OSBPL1A, PLPP7, OGDH, ARMH3, CD52, GAS7, MLX, NDUFB10, MT-ND4, FUNDC2, ALOX5, AIF1, NDUFA12, RAPGEF3,
MRAS, FGR, FPR3, DMAC2, AQP7, GYPC, C1QB, ABLIM3, SDHA, FLOT1, SOX18, C6orf136, EVI2B, IL3RA, MFN2, AKAP1, RGMA, TXNIP, TNFSF12, SLC4A3, SOX10, A4GALT, RASGRP2, TMEM109, CCL13,
SCARA5, TOMM40L, SLCO2A1, IFNGR1, MINDY1, PRKACA, RASL12, SDHB, PPP1R12C, MT-ND1, TIMM21, EPN2, ITGAM, ITGB4, CDH5, VSIG4, FCGR3A, SCN4B, MAF1, GOT2, MAP3K6, PDE2A, MS4A4A, FITM2, HIP1R,
STOM, IDH3A, SLCO2B1, NFE2L1, CD209, SLC6A8, CD36, PARVB, CCDC69, CPLX1, RSAD1, LYRM1, ACO2, RNASE6, GOT1, HHATL, ACSS2, SLC41A1, MOCS1, IQSEC1, KANK3, NPY6RP, RPL3L, CES2, MFSD6,
BSG, TCN2, PEBP4, TMEM120A, ADCY5, ST6GALNAC1, MLIP, MAFB, TRAK1, CAV2, ACAA2, PRELP, HSPB7, PLIN4, PPP1R13L, MPC1, EZH1, IL2RG, TNFSF13, C1orf21, CD300LB, C1QC, STAB1, CPT1B, CAV3,
DPT, DENND4B, FXYD1, SORBS1, AMIGO1, NFIC, DMPK, MAP4, PTGDS, CLUH, HOOK2, KCNQ4, TLE2, LDHD, CABP1, INSYN1, NEXN, RGS6, ECSIT, KCNJ8, MYO1F, SERPING1, ECH1, CSRP3, OLFML2A
